Organism: Homo sapiens
Source: DGIdb

Targets (36):
- ABCB1 (ATP binding cassette subfamily B member 1): PharmGKB
- ADGRL3 (adhesion G protein-coupled receptor L3): PharmGKB
- ADRA1A (adrenoceptor alpha 1A): inhibitor; GuideToPharmacology
- AKT1 (AKT serine/threonine kinase 1): PharmGKB
- BDNF (brain derived neurotrophic factor): PharmGKB
- CACNG2 (calcium voltage-gated channel auxiliary subunit gamma 2): PharmGKB
- CES1 (carboxylesterase 1): PharmGKB
- COMT (catechol-O-methyltransferase): PharmGKB
- CRHR1 (corticotropin releasing hormone receptor 1): PharmGKB
- CYP1A2 (cytochrome P450 family 1 subfamily A member 2): DTC, PharmGKB
- CYP2B6 (cytochrome P450 family 2 subfamily B member 6): PharmGKB
- CYP2C9 (cytochrome P450 family 2 subfamily C member 9): PharmGKB
- CYP2D6 (cytochrome P450 family 2 subfamily D member 6 (gene/pseudogene)): DTC, FDA
- CYP3A4 (cytochrome P450 family 3 subfamily A member 4): PharmGKB
- CYP3A5 (cytochrome P450 family 3 subfamily A member 5): PharmGKB
- DDIT4 (DNA damage inducible transcript 4): PharmGKB
- DRD1 (dopamine receptor D1): DTC
- DRD3 (dopamine receptor D3): PharmGKB
- EPHX1 (epoxide hydrolase 1): PharmGKB
- FCHSD1 (FCH and double SH3 domains 1): PharmGKB
- FKBP5 (FKBP prolyl isomerase 5): PharmGKB
- GRIK2 (glutamate ionotropic receptor kainate type subunit 2): PharmGKB
- GRIK4 (glutamate ionotropic receptor kainate type subunit 4): PharmGKB
- HLA-A (major histocompatibility complex, class I, A): PharmGKB
- HTR1A (5-hydroxytryptamine receptor 1A): PharmGKB
- HTR1B (5-hydroxytryptamine receptor 1B): PharmGKB
- NEFM (neurofilament medium chain): PharmGKB
- OPRM1 (opioid receptor mu 1): PharmGKB
- PPARD (peroxisome proliferator activated receptor delta): DTC
- RGS4 (regulator of G protein signaling 4): PharmGKB
- RPTOR (regulatory associated protein of MTOR complex 1): PharmGKB
- SCN5A (sodium voltage-gated channel alpha subunit 5): DTC
- SLC6A2 (solute carrier family 6 member 2): inhibitor; GuideToPharmacology, TEND, TdgClinicalTrial
- SLC6A3 (solute carrier family 6 member 3): inhibitor; GuideToPharmacology
- SLC6A4 (solute carrier family 6 member 4): inhibitor; GuideToPharmacology, PharmGKB, TEND, TTD, TdgClinicalTrial
- TP53 (tumor protein p53): DTC

Compound: CLOMIPRAMINE
